Organism: Homo sapiens
Source: Harmonizome dataset GO Biological Process Annotations 2023
Set type: biological process
Association: gene-biological process associations from curated gene annotations
Measurement: association by literature curation

Genes (49):
AMY1A, AMY1B, AMY1C, B3GALT1, B3GALT2, B3GALT4, B3GALT5, B4GALNT2, B4GALT1, CTBS, FUT1, FUT2, FUT3, FUT4, FUT5, FUT6, FUT7, FUT8, FUT9, GAL3ST3, GAL3ST4, GBA3, GLA, IDUA, MAN1B1,
MAN2C1, MANBA, MPDU1, NAGA, NEU1, NEU2, NEU3, NEU4, ST3GAL2, ST3GAL3, ST3GAL4, ST3GAL6, ST6GAL2, ST6GALNAC1, ST6GALNAC3, ST6GALNAC4, ST6GALNAC5, ST6GALNAC6, ST8SIA1, ST8SIA2, ST8SIA3, ST8SIA4, ST8SIA5, ST8SIA6

Gene list: oligosaccharide metabolic process
The chemical reactions and pathways involving oligosaccharides, molecules with between two and (about) 20 monosaccharide residues connected by glycosidic linkages. (Gene Ontology, GO_0009311)
Link: http://amigo.geneontology.org/amigo/term/GO_0009311
